metanephric descending thin limb development
Gallus gallus, Gene Ontology annotations

The process whose specific outcome is the progression of the metanephric descending thin limb over time, from its formation to the mature structure. The metanephric descending thin limb is a part of the metanephric loop of Henle situated just after the proximal straight tubule (S3). It extends to the tip of the metanephric loop of Henle.

Identifier: GO:0072220
Parent terms: is a descending thin limb development; part of metanephric loop of Henle development
Aspect: biological process
Evidence codes: IEA electronic annotation

Genes annotated directly (1):
- AQP1 (aquaporin 1): involved in, IEA
